# compact myelin

Organism: Canis lupus familiaris
Source: Gene Ontology annotations
Aspect: cellular component
Evidence codes: IBA biological aspect of ancestor; IEA electronic annotation

The portion of the myelin sheath in which layers of cell membrane are tightly juxtaposed, completely excluding cytoplasm. The juxtaposed cytoplasmic surfaces form the major dense line, while the juxtaposed extracellular surfaces form the interperiod line visible in electron micrographs.

Genes annotated directly (1):
- MBP (myelin basic protein): is active in, IBA | located in, IEA

Further genes annotated to more specific terms (5):
- CLDN19 (claudin 19)
- PRKCI (protein kinase C iota)
- MPDZ (multiple PDZ domain crumbs cell polarity complex component)
- JAM3 (junctional adhesion molecule 3)
- PALS1 (protein associated with LIN7 1, MAGUK p55 family member)

Identifier: GO:0043218
Parent terms: is a cellular anatomical structure; part of myelin sheath
Child terms with annotated genes: Schmidt-Lanterman incisure (5)
